# basolateral plasma membrane

Organism: Canis lupus familiaris
Source: Gene Ontology annotations
Aspect: cellular component
Evidence codes: IBA biological aspect of ancestor; IDA direct assay; IEA electronic annotation; ISS sequence or structural similarity

The region of the plasma membrane that includes the basal end and sides of the cell. Often used in reference to animal polarized epithelial membranes, where the basal membrane is the part attached to the extracellular matrix, or in plant cells, where the basal membrane is defined with respect to the zygotic axis.

Genes annotated directly (15):
- ALPK2 (alpha kinase 2): colocalizes with, IEA | located in, IEA
- SLC46A1 (solute carrier family 46 member 1): is active in, IEA | located in, IEA
- SLC40A1 (solute carrier family 40 member 1): is active in, IBA | located in, IEA; ISS
- AURKA (aurora kinase A): located in, IDA PMID:27926875; IEA
- CD44 (CD44 molecule): located in, IEA | is active in, IBA
- C5AR1 (complement C5a receptor 1): is active in, IBA | located in, IEA; ISS
- ANXA13 (annexin A13): located in, IDA PMID:10862718; IDA PMID:9744874
- RHBG (Rh family B glycoprotein): located in, IDA PMID:18635543; ISS; IEA
- PDPN (podoplanin): located in, IEA; ISS | is active in, IBA
- NEDD9 (neural precursor cell expressed, developmentally down-regulated 9): located in, IDA PMID:27926875; IEA
- SLC51A (solute carrier family 51 member A): is active in, IEA | located in, IEA
- ABCC1 (ATP binding cassette subfamily C member 1): is active in, IBA | located in, IEA; ISS | part of, IEA
- DISP1 (dispatched RND transporter family member 1): located in, IDA PMID:20023168
- EPB41 (erythrocyte membrane protein band 4.1): located in, ISS
- PDGFB (platelet derived growth factor subunit B): located in, ISS

Genes annotated directly: located in, ISS; IEA (5):
AQP1 DIO1 DLG1 SLC5A3 SLC6A12

Genes annotated directly: located in, IEA (115):
A0A8I3Q152 ABCA8 ABCC10 ABCC4 ADCY8 AJAP1 ANK3 ANXA1 AQP4 AQP7 AQP8 ATP1B1 ATP1B3 ATP2C2 ATP7A BSG CA11 CADM1 CALHM1 CALHM3 CD81 CDH16 CELSR3 CHRM3 CLCN2
CLCNK CLDN1 CLDN19 CLDN7 CPHL1 CTNNA2 CTNNB1 DLG2 DLG3 DLG4 DSP EGFR ENPP1 ERBB3 ERBB4 ERBIN FXYD4 FXYD5 HEPH IQGAP1 ITGA3 KCNJ16 KCNQ1 LEPR LIN7B
LIN7C LOC100686848 LOC483087 LOC609612 LPO LRP1 LRRC1 MYO1A NKD2 NOD1 NOD2 NUMB ORAI1 OTOF PALM PKD2 PLPP3 RAB17 S100G SCRIB SCTR SLC14A1 SLC16A6 SLC17A5 SLC22A1
SLC22A2 SLC22A3 SLC22A5 SLC22A6 SLC22A8 SLC26A1 SLC26A11 SLC26A5 SLC26A7 SLC29A1 SLC29A4 SLC2A9 SLC30A1 SLC31A1 SLC38A1 SLC39A14 SLC39A8 SLC41A1 SLC43A2 SLC47A1 SLC4A1 SLC4A10 SLC4A2 SLC4A5 SLC6A13
SLC6A6 SLC7A1 SLC7A8 SLC9A1 SLC9B2 SLCO2A1 SLCO2B1 SPEF1 STK39 STX2 STX4 SYNJ2BP TAX1BP3 TLR9 TRPC4

Genes annotated directly: is active in, IBA | located in, IEA (38):
ABCC6 SLCO4A1 LIN7A AQP9 LOC119866851 SLC29A2 BSND SLC4A4 MTTP ABCC5 SLC16A7 SLC4A11 SLC4A9 AQP10 SLC3A2 SLC4A7 SLC2A1 VSIG1 SLC19A1 SLC16A5 CASK CXADR RHCG SLCO5A1 LRRC7
SLC4A8 SLC16A8 SLC16A10 ABCC3 SLC16A3 SLCO1A2 SLCO3A1 AQP3 SLC51B SLCO1B2 SLCO4C1 SLCO1C1 SLCO6A1

Genes annotated directly: is active in, IBA (4):
C5AR2 CFTR SLC10A1 TACSTD2

Genes annotated directly: located in, IEA; ISS (5):
- AQP2 (aquaporin 2)
- ATP1A1 (ATPase Na+/K+ transporting subunit alpha 1)
- DSTYK (dual serine/threonine and tyrosine protein kinase)
- TSHR (thyroid stimulating hormone receptor)
- UMOD (uromodulin)

Identifier: GO:0016323
Parent terms: is a plasma membrane region; part of basal plasma membrane
